phenindione pharmacodynamics pathway
Homo sapiens, Rat Genome Database Pathway Ontology annotations

The pathway of phenindione-target interaction and of the biochemical or physiological responses to drug. Phenindione is used as anticoagulant that antagonizes the vitamin K dependent clotting pathway. Genetic variations can cause differences in the response of the organism to the drug.

Identifier: PW:0002494
Parent terms: is a phenindione drug pathway
Evidence codes: EXP inferred from experiment

Genes annotated directly: EXP from SMPDB (20):
- COL1A1 (collagen type I alpha 1 chain)
- F10 (coagulation factor X)
- F11 (coagulation factor XI)
- F12 (coagulation factor XII)
- F13A1 (coagulation factor XIII A chain)
- F13B (coagulation factor XIII B chain)
- F2 (coagulation factor II, thrombin)
- F3 (coagulation factor III, tissue factor)
- F5 (coagulation factor V)
- F7 (coagulation factor VII)
- F8 (coagulation factor VIII)
- F9 (coagulation factor IX)
- FGA (fibrinogen alpha chain)
- FGB (fibrinogen beta chain)
- FGG (fibrinogen gamma chain)
- GGCX (gamma-glutamyl carboxylase)
- KLKB1 (kallikrein B1)
- PLAT (plasminogen activator, tissue type)
- PLG (plasminogen)
- VKORC1 (vitamin K epoxide reductase complex subunit 1)
